MP_DECREASED_INTESTINE_GOBLET_CELL_NUMBER
Mus musculus, MSigDB 2026.2.Mm, Mammalian Phenotype Ontology

reduction in the number of goblet cells in part or all of the intestines

Exact source: MP:0014791

Members (5):
Slc12a2, Tvp23b, Gpa33, Adamts18, Misp
